# folate import across plasma membrane

Organism: Bos taurus
Source: Gene Ontology annotations
Aspect: biological process
Evidence codes: IEA electronic annotation

The directed movement of folic acid from outside of a cell, across the plasma membrane and into the cytosol.

Genes annotated directly (3):
- LRP2 (LDL receptor related protein 2): involved in, IEA
- SLC46A1 (solute carrier family 46 member 1): involved in, IEA
- SLC19A1 (solute carrier family 19 member 1): involved in, IEA

Identifier: GO:1904447
Synonyms: folate import into cell
Parent terms: is a import across plasma membrane; is a folate transmembrane transport
